Protein Complex Oligomerization (GO:0051259)
Homo sapiens, Enrichr library GO Biological Process 2026

Set type: genes annotated to a Gene Ontology biological process
Resource: http://www.geneontology.org/

Genes (122):
- MCU (mitochondrial calcium uniporter)
- RS1 (retinoschisin 1)
- ECT2 (epithelial cell transforming 2)
- NME4 (NME/NM23 nucleoside diphosphate kinase 4)
- PNPT1 (polyribonucleotide nucleotidyltransferase 1)
- CARD8 (caspase recruitment domain family member 8)
- MAVS (mitochondrial antiviral signaling protein)
- EHD1 (EH domain containing 1)
- TRIM72 (tripartite motif containing 72)
- COMP (cartilage oligomeric matrix protein)
- EHD4 (EH domain containing 4)
- MOSPD2 (motile sperm domain containing 2)
- PXDN (peroxidasin)
- KCNC2 (potassium voltage-gated channel subfamily C member 2)
- CALHM3 (calcium homeostasis modulator 3)
- C9 (complement C9)
- LRRC8C (leucine rich repeat containing 8 VRAC subunit C)
- CUTC (cutC copper transporter)
- G3BP2 (G3BP stress granule assembly factor 2)
- PEG10 (paternally expressed 10)
- UGDH (UDP-glucose 6-dehydrogenase)
- NME3 (NME/NM23 nucleoside diphosphate kinase 3)
- ZBTB1 (zinc finger and BTB domain containing 1)
- AQP11 (aquaporin 11)
- CPSF7 (cleavage and polyadenylation specific factor 7)
- FKRP (fukutin related protein)
- SNCA (synuclein alpha)
- BEST1 (bestrophin 1)
- RIPK2 (receptor interacting serine/threonine kinase 2)
- IFIH1 (interferon induced with helicase C domain 1)
- APP (amyloid beta precursor protein)
- YME1L1 (YME1 like 1 ATPase)
- NLRP3 (NLR family pyrin domain containing 3)
- ATL1 (atlastin GTPase 1)
- HOMER1 (homer scaffold protein 1)
- ELAVL1 (ELAV like RNA binding protein 1)
- LETM1 (leucine zipper and EF-hand containing transmembrane protein 1)
- OPA1 (OPA1 mitochondrial dynamin like GTPase)
- CALHM1 (calcium homeostasis modulator 1)
- CARD11 (caspase recruitment domain family member 11)
- NINJ1 (ninjurin 1)
- SAMD1 (sterile alpha motif domain containing 1)
- FIGNL1 (fidgetin like 1)
- IKZF4 (IKAROS family zinc finger 4)
- JMJD6 (jumonji domain containing 6, arginine demethylase and lysine hydroxylase)
- HLA-DRB1 (major histocompatibility complex, class II, DR beta 1)
- ALS2 (alsin Rho guanine nucleotide exchange factor ALS2)
- KCND3 (potassium voltage-gated channel subfamily D member 3)
- MS4A1 (membrane spanning 4-domains A1)
- ADCY8 (adenylate cyclase 8)
- DELE1 (DAP3 binding cell death enhancer 1)
- SNUPN (snurportin 1)
- HGSNAT (heparan-alpha-glucosaminide N-acetyltransferase)
- TMEM70 (transmembrane protein 70)
- PRF1 (perforin 1)
- RNF135 (ring finger protein 135)
- VSTM5 (V-set and transmembrane domain containing 5)
- PEX5 (peroxisomal biogenesis factor 5)
- ATL2 (atlastin GTPase 2)
- NUDT21 (nudix hydrolase 21)
- BLM (BLM RecQ like helicase)
- SLC9A1 (solute carrier family 9 member A1)
- PDCD6IP (programmed cell death 6 interacting protein)
- ZNF746 (zinc finger protein 746)
- KCNC3 (potassium voltage-gated channel subfamily C member 3)
- OTOL1 (otolin 1)
- TGM2 (transglutaminase 2)
- EHD3 (EH domain containing 3)
- SPAST (spastin)
- NOL3 (nucleolar protein 3)
- TMEM120B (transmembrane protein 120B)
- DNM1 (dynamin 1)
- LRRC8D (leucine rich repeat containing 8 VRAC subunit D)
- ALAD (aminolevulinate dehydratase)
- OXA1L (OXA1L mitochondrial inner membrane insertase)
- CLDN1 (claudin 1)
- ARC (activity regulated cytoskeleton associated protein)
- DNM1L (dynamin 1L)
- ZNHIT6 (zinc finger HIT-type containing 6)
- MICU1 (mitochondrial calcium uptake 1)
- BASP1 (brain abundant membrane attached signal protein 1)
- WDCP (WD repeat and coiled coil containing)
- MAPT (microtubule associated protein tau)
- FUS (FUS DNA/RNA binding protein)
- ATL3 (atlastin GTPase 3)
- OAS1 (2'-5'-oligoadenylate synthetase 1)
- NME1 (NME/NM23 nucleoside diphosphate kinase 1)
- LRRC8A (leucine rich repeat containing 8 VRAC subunit A)
- STOML2 (stomatin like 2)
- GSDMD (gasdermin D)
- MAT2A (methionine adenosyltransferase 2A)
- NACC2 (NACC family member 2)
- CHMP2A (charged multivesicular body protein 2A)
- ZC3H12A (zinc finger CCCH-type containing 12A)
- BCL10 (BCL10 immune signaling adaptor)
- IAPP (islet amyloid polypeptide)
- TWNK (twinkle mtDNA helicase)
- NLRP1 (NLR family pyrin domain containing 1)
- TSPYL5 (TSPY like 5)
- CD247 (CD247 molecule)
- PYCARD (PYD and CARD domain containing)
- ZNF777 (zinc finger protein 777)
- BOK (BCL2 family apoptosis regulator BOK)
- SLC31A1 (solute carrier family 31 member 1)
- TMEM120A (transmembrane protein 120A)
- PKD2 (polycystin 2, transient receptor potential cation channel)
- GLRA3 (glycine receptor alpha 3)
- RBMX (RNA binding motif protein X-linked)
- BEND3 (BEN domain containing 3)
- NLRP6 (NLR family pyrin domain containing 6)
- CPSF6 (cleavage and polyadenylation specific factor 6)
- STING1 (stimulator of interferon response cGAMP interactor 1)
- TP53BP1 (tumor protein p53 binding protein 1)
- POLQ (DNA polymerase theta)
- UPB1 (beta-ureidopropionase 1)
- KCNC1 (potassium voltage-gated channel subfamily C member 1)
- MPP2 (MAGUK p55 scaffold protein 2)
- SHMT2 (serine hydroxymethyltransferase 2)
- RNF112 (ring finger protein 112)
- CARD9 (caspase recruitment domain family member 9)
- NLRC4 (NLR family CARD domain containing 4)
- TIFA (TRAF interacting protein with forkhead associated domain)
